FYCO1
Homo sapiens, Harmonizome dataset Pathway Commons Protein-Protein Interactions

FYVE and coiled-coil domain containing 1. This gene encodes a protein that contains a RUN domain, FYVE-type zinc finger domain and Golgi dynamics (GOLD) domain. The encoded protein plays a role in microtubule plus end-directed transport of autophagic vesicles through interactions with the small GTPase Rab7, phosphatidylinositol-3-phosphate (PI3P) and the autophagosome marker LC3. Mutations in this gene are a cause of autosomal recessive congenital cataract-2 (CATC2). [provided by RefSeq, Dec 2011] (NCBI Entrez Gene Database, 79443)

Link: http://www.ncbi.nlm.nih.gov/gene/79443
Set type: interacting protein
Association: protein-protein associations from low-throughput or high-throughput protein-protein interaction data
Measurement: association by data aggregation

Genes (592):
ACTA2, ACTB, ACTBL2, ADARB1, AGO1, AGO2, AGO3, AHCY, AHSA1, AIFM1, ALB, ALDH1B1, ALDH3A2, ALDOA, AMPD1, ANAPC1, ANGPT2, ANKAR, ANXA2, AP2A1, APOBEC3B, APP, ASPH, ATG16L1, ATG3,
ATG4A, ATG4B, ATG5, ATG7, ATP1A1, ATP5F1A, ATP5F1B, ATP6V1G2, BAG4, BEND5, BOLA2, BPNT1, BUB3, C18orf32, C1QBP, CAB39, CAD, CALB1, CALCOCO2, CALM1, CALU, CAPZB, CARM1, CCAR1, CCT2,
CCT3, CCT4, CCT5, CCT6A, CCT7, CCT8, CCZ1B, CDIPT, CEP290, CFL1, CHTOP, CIZ1, CKB, CKM, CKMT1A, CLINT1, CLTA, CLTC, CLTCL1, CNTNAP2, COPB1, CORO1C, COXFA4, CPAP, CPLX1,
CPSF6, CRISPLD2, CSNK2A1, CSNK2A2, CSTA, CSTB, CTPS1, CUL9, CYP2C8, DAP3, DARS1, DAZAP1, DCD, DDAH1, DDX1, DDX17, DDX20, DDX24, DDX3X, DDX41, DDX5, DENND3, DGAT2L7P, DHX15, DHX8,
DHX9, DLAT, DLD, DNAJA1, DNAJA2, DNAJC10, DNAJC7, DNM1, DOCK1, DOCK7, DOK1, DPYSL2, DRC4, DSG1, DSP, DTD1, DYNC1H1, DYNC1LI1, DYNLL1, ECH1, EEF1A1, EEF1A2, EEF1B2, EEF1D, EEF1G,
EEF2, EFTUD2, EIF5A, EIF5A2, ELAVL1, EMD, ENO1, ENO2, ENO3, EPRS1, ERC2, ERH, EWSR1, EXOC1, EXOC4, EXOSC2, F8, FAM91A1, FAR1, FASN, FBXO2, FBXW11, FH, FLG, FLG2,
FLNA, FLNB, FLNC, FOXK1, FOXK2, FSCN1, FUNDC1, FUS, GABARAP, GABARAPL1, GABARAPL2, GAPDH, GART, GDI1, GDI2, GEMIN2, GEMIN4, GFAP, GGH, GLO1, GMDS, GMPS, GNAI1, GPC4, GPI,
GRB10, GRB2, GRWD1, GSTM1, GSTP1, GUK1, H1-2, H2BC21, HACD3, HADHA, HADHB, HBA2, HERC2, HIRIP3, HNF4A, HNRNPA0, HNRNPA1, HNRNPA2B1, HNRNPA3, HNRNPAB, HNRNPC, HNRNPCL1, HNRNPD, HNRNPDL, HNRNPF,
HNRNPH1, HNRNPH2, HNRNPH3, HNRNPK, HNRNPL, HNRNPM, HNRNPR, HNRNPU, HNRNPUL1, HNRNPUL2, HRNR, HSD17B10, HSP90AA1, HSP90AB1, HSP90AB2P, HSPA1B, HSPA1L, HSPA4, HSPA4L, HSPA5, HSPA6, HSPA7, HSPA8, HSPA9, HSPB1,
HSPD1, HSPH1, HUWE1, IARS1, IGF2BP1, IGHG1, ILF2, ILF3, IQCB1, IQGAP2, IQGAP3, IQSEC1, IRS4, ITGA11, JUP, KCNH2, KDM1A, KEAP1, KHDRBS1, KHSRP, KIF23, KIF5B, KLHL12, KPNA2, KRT1,
KRT10, KRT13, KRT14, KRT16, KRT2, KRT24, KRT27, KRT5, KRT71, KRT75, KRT76, KRT77, KRT78, KRT9, KYAT3, LDHAL6A, LGALS3BP, LLGL1, LMNA, LOX, LPCAT2, LRRC47, LTN1, LTV1, LUC7L2,
MAG, MAP1A, MAP1B, MAP1LC3A, MAP1LC3B, MAP1LC3B2, MAP1LC3C, MAP1S, MAP4, MAP7D1, MAPRE1, MARS1, MAT2A, MATR3, MCCC2, MCM3, MDH1, MDH2, MIF, MMP2, MON1B, MOV10, MRPL16, MRPS11, MRPS14,
MRPS22, MSH6, MSR1, MTAP, MTHFD1, MTHFD1L, MYCBP2, MYH9, MYO1B, MYO1C, NAP1L1, NCOA5, NEDD4, NEFM, NEK1, NEK9, NFKB1, NIPSNAP1, NIPSNAP2, NME1, NONO, NPM1, NSMAF, NUCLEOLIN, NUDT1,
NUDT21, NUDT3, NUP188, NUP210, NUP214, NUP88, OAT, OFD1, OXCT1, P3H1, PABPC1, PAFAH1B1, PAICS, PCM1, PCMT1, PCNA, PCP4, PCP4L1, PDCD6, PDCD6IP, PDHB, PDIA6, PDXK, PEA15, PEBP1,
PEF1, PFDN2, PFN1, PGAM1, PGD, PGK1, PHB1, PHB2, PHGDH, PKM, PLEC, PLOD1, PLOD3, POFUT2, PPA1, PPIA, PPP1CC, PPP2R1A, PPP3R1, PRDX1, PRDX2, PRDX3, PRDX6, PRKAR2A, PRKCI,
PRKDC, PRMT6, PRPF38B, PRPF39, PRPF6, PRPF8, PSMA1, PSMA2, PSMA3, PSMA4, PSMA5, PSMA6, PSMA7, PSMB1, PSMB2, PSMB3, PSMB5, PSMB6, PSMB7, PTBP1, PTPN11, PUF60, PURA, QDPR, RAB14,
RAB1A, RAB35, RAB3C, RAB3GAP1, RAB3GAP2, RANBP2, RASSF1, RASSF5, RBBP6, RBM12B, RBM14, RBM15, RBM15B, RBM22, RBM3, RBM39, RBMX, RBMXL2, RCBTB1, RCC2, RCN2, RMC1, RNH1, RNPS1, RPA1,
RPA2, RPA3, RPL11, RPL12, RPL13, RPL14, RPL18, RPL18A, RPL21, RPL22, RPL23A, RPL3, RPL31, RPL38, RPL4, RPL5, RPL6, RPL8, RPLP0, RPLP1, RPLP2, RPS13, RPS14, RPS16, RPS17,
RPS2, RPS20, RPS3, RPS4X, RPS8, RPS9, RPTN, RRBP1, RRP1, RTCB, RUVBL1, RUVBL2, S100A9, SAFB, SAFB2, SAMHD1, SDHA, SEC16A, SEC23A, SEC23B, SEC24B, SEC24C, SEC61A1, SERBP1, SERPINH1,
SET, SF3A1, SF3B3, SFPQ, SGPL1, SH3BGRL2, SHMT1, SKP1, SLC16A1, SLC25A13, SLC25A3, SLC25A5, SLC25A6, SLC5A3, SMARCC2, SMN2, SNRNP200, SNRPB, SNRPC, SNRPD1, SNRPD3, SNRPE, SNRPG, SPATA24, SPTAN1,
SPTBN1, SQOR, SQSTM1, SRP9, SRPX, SRRM2, SRRT, SRSF1, SRSF10, SRSF2, SRSF3, SRSF4, SRSF7, SRSF9, SSB, SSBP1, SSR4, STK3, STK4, STRBP, STXBP1, SVOPL, SYN2, SYNCRIP, TAF1,
TAF15, TARDBP, TBC1D2B, TCP1, TECPR1, TECR, TFG, TGM3, THBS1, THOC6, TIA1, TIAL1, TIMM50, TMA16, TMEM160, TMPO, TNRC6B, TPI1, TPR, TRA2A, TRAP1, TRIM21, TRIM28, TRIM41, TTN,
TUBA1A, TUBA1B, TUBA1C, TUBA3C, TUBA4A, TUBA4B, TUBB, TUBB1, TUBB2A, TUBB3, TUBB4B, TUBB6, TUBB8, TUFM, TWF2, TXN, U2AF2, UBA52, UBC, UBE2K, UBE2L3, UBE2V1, UBE3B, UCHL1, VAMP2,
VARS1, VIM, WDR48, XPNPEP3, XPOT, XRCC5, XRCC6, XRN2, YAE1, YBX1, YBX3, YLPM1, YWHAB, ZCCHC8, ZNF207, ZNF326, ZNF638
